# Paris-Trousseau thrombocytopenia

Organism: Homo sapiens
Source: Enrichr library Rare Diseases AutoRIF ARCHS4 Predictions
Set type: genes associated with a disease
Resource: https://amp.pharm.mssm.edu/geneshot/

Genes (200):
ZNF185, MAP3K7CL, CYTH1, SMCR8, TAGLN2, STAT6, GRAP2, SRCAP, IGF2R, CCNY, SF1, STK40, TGOLN2, ACRBP, GP9, AKNA, SLFN14, RAPGEF1, ZNF592, GAK, HDAC7, KHNYN, ISY1-RAB43, HTT, RP11-578F21.9,
UBR4, PTPN18, UTRN, ARHGAP45, TBC1D2B, WDR26, SBNO2, RSU1, UPF1, LDLRAP1, KDM2A, PF4, ACTR2, CMTM5, PCGF5, MSN, MYO9B, PIK3CG, RUFY1, C11orf21, TUBA4A, LENG8, KLF13, TGFB1, KIF28P,
MAX, FERMT3, TECPR2, MINK1, NAT8B, WDR1, VASP, TREML1, TGFBR2, SH3BGRL2, MLLT6, TUBB1, FLII, AQP10, RAB27B, NCOA4, MPP1, DDX11L1, ZYX, VCL, TMEM127, RP11-1180F24.1, TMEM63A, CCND3, TPP1,
TLN1, ARHGAP30, SUPT6H, IL17RA, PPBP, DDX11L10, SKI, RP11-632K20.7, TRAPPC10, NCBP2L, NDST1, PRKCD, RGS10, WDTC1, ARHGEF2, NUCB1, PPBPP2, TYK2, CAVIN2, CTSA, AKAP19, DAPP1, RASA3, CLEC1B, H2AC6,
SCGB1C1, MPIG6B, GRK2, JAK1, ITGB3, PEAR1, SKAP2, LY6G6F, TRIP12, ARHGEF1, PTGS1, LIMS1, MMD, PIEZO1, SCGB1C2, CHPF2, DIAPH1, PLCB2, TMBIM1, BLTP2, MARF1, TAOK2, XK, ESAM, KDM5C,
EHBP1L1, TEP1, MAP3K3, PPP1R9B, GAS2L1, ATXN7L3, MYH9, SELP, SEC16A, DOCK2, SPX, CETP, ARAP1, CABP5, PACSIN2, DOCK8, ATP2A3, SBF1, STK4, GP1BA, ANO6, IKZF1, MINDY1, STIM1, RNF213,
CXCR2P1, PTP4A2P2, DENND4B, PITPNM2, ZDHHC5, FBRS, STOM, PF4V1, FMNL1, MFAP3L, PBX2, DDX11L2, ADCY7, ELF4, BEND2, STAT5B, PTCRA, SUN2, HLA-E, STX11, TMEM140, ALOX12, WDR81, MCL1, FURIN,
PPP6R1, PICALM, MBNL1, ZSWIM8, DNM2, UNC13D, GNAI2, DDX11L9, AHNAK, CTDSP1, MTPN, SRRM2, SSH2, EML3, PNPLA6, ABCC1, LRP10, RGS18, NLRC5, PACS1, NBEAL2, STXBP2, WIPF1, SEPTIN9, MARCHF2
